Prochloron sp.: curated Gene Ontology annotations
Source: UniProt-GOA
Evidence codes: ISS sequence or structural similarity

5'-3' RNA polymerase activity (molecular function, GO:0034062)
- rpoC1 (DNA-directed RNA polymerase subunit gamma): enables, ISS
